ZNF717 (zinc finger protein 717)
Homo sapiens, ChEA3 tissue library, urinary

Content: genes co-expressed with the factor in samples of this tissue

Co-expressed genes (300):
RP11-453N18.1, RP11-646I6.3, ZNF564, IGFL4, RP5-1063M23.3, ALPK1, ZNF611, HLA-L, CTD-2554C21.2, ANKRD20A19P, TPH2, LIMD1, POLR1HASP, ZNF280D, AMN1, TIGD1, LINC00680, TEX9, PFN1P2, SNX18P3, B4GALNT2, EFCAB3, RP11-1023L17.1, ADAM32, ZNF493,
DYNAP, TPRXL, SZT2, ZNF480, ERVW-1, RP11-504P24.3, RP5-1021I20.4, SCART1, TECRL, CTD-2311M21.2, RP11-47I22.4, SKINT1L, INTU, PRDM7, DDHD1, FPGT-TNNI3K, FRK, RP11-9J18.1, TMC2, LCN15, FBXO24, ZNF44, ZNF736, EFCAB6, RNASEL,
EFHC1, NXNL2, PGBD2, ULK4, SPATA6L, FAM47E, ZNF571, AKR1B15, SETMAR, TRAPPC3L, ZDHHC15, NAALADL2, PUS7L, NOPCHAP1, CECR7, SPATA17, TTC6, CCDC83, BX004987.1, POU5F2, CCDC169, ZNF808, AP002962.1, RPL3L, CCDC30,
AC073333.1, IQCF3, ZNF670-ZNF695, FSIP2, FBXO15, ABCA9, SLC22A25, RP11-749H20.3, AC002429.5, ZC3H11D, CFAP69, DIS3L2, ADGB, RP11-484L7.2, TPTEP1, TBCK, CCDC144A, ALG11, NPAP1, ACOT11, ERVFRD-1, CCDC171, SHISA9, RPAP2, CAPS2,
RP1-76C18.1, FAM227B, GADL1, PATE4, SLC35F4, ASTN2, ZNF441, KRABD5, CYB5R4, CCDC125, WHAMMP3, TPM3P9, GSTO2, CYP46A1, AL023806.1, NEGR1, KYNU, SULT1C5P, ZSCAN30, LCLAT1, CFAP44, ZNF519, ARHGAP15, DLEU1, ZNF780A,
POC1B, MLYCD, ZNF37A, SLFN12L, EPPIN, TULP4, ACSF3, ANKRD20A3P, C12orf60, ZNF585A, KCNV1, ANKRD20A5P, TRIM4, SPTLC3, POTEC, DTWD1, RP11-252A24.2, FAM241A, RP11-705C15.2, LHFPL5, ZNF562, CATSPERB, AC000367.1, ATP9B, UTS2B,
KIAA2012, SLC38A6, BAZ2B, RP11-124L9.2, AC068279.3, RP11-726G1.1, CCDC144NL, RP11-15J10.8, FCRL3, TEX35, DIP2C-AS1, SHC4, MTRFR, AC009060.1, FAM228B, HLA-DQA1, ZNF471, NFX1, LONP2, FAM231D, C4BPB, C5orf63, NBPF1, AC024560.3, ZNF141,
ST8SIA1, AL136097.1, GANC, CCDC122, RP11-381O7.3, FGF13, GUSBP1, APOL4, RP11-33B1.1, PRDM5, L3MBTL1, ZNF470, INSL6, UNC80, TRMT44, MTERF1, INO80D, CCDC148, ZC3H6, TTC34, POFUT3, RABGAP1L, RP11-536C10.3, GTF2IP7, CHMP1B2P,
RP11-308D16.2, TAOK1, GVQW1, CLASP2, SHISAL2A, AC008072.1, RPS4XP5, GARNL3, NOTCH2NLA, ZNF124, RP11-455G16.1, CCDC90B, SRD5A1, CHRM5, NBPF3, EML6, MYLK3, ZNF429, PTPRVP, RP11-568K15.1, MCTP2, CSMD3, MBD5, ODF2L, MIPOL1,
EPS15P1, RDH16, WDR89, NBPF9, KIF28P, KIAA1328, ANKEF1, VNN3P, FAM135B, ANKRD20A8P, TESPA1, STK31, GCSAML, RP11-526A4.1, SYT16, STK33, RP11-619A10.1, USP6, CACNB2, KLF8, KANSL1L, AC007326.1, FNTA, ZNF19, INO80C,
GALR1, DELEC1, SIGLEC8, CFLAR, OR7A5, NUTM2B, MTHFD2L, ZNF442, KPNA5, TTC7B, ARMCX4, ZNF333, ZNF37BP, CROCCP3, METTL15, ASB4, USP3, MCPH1, CLN5, TCAF2, SFT2D2, TFPI, CFAP92, BCAS3, REL,
RP3-449O17.1, PLEKHM3, ATP5F1AP10, CYB5R5, CRACR2A, ZNF200, ALOX12P2, RGSL1, BLTP1, SIDT1, CA5B, RP11-184J23.2, HTRA4, BMS1P17, WFDC11, SMIM8, ATAD2B, C12orf76, ADAM20, ZNF846, RGR, DMAC2L, TBC1D3B, RP11-551L14.4, WFDC1
